Transcription factor: TIGD2 (tigger transposable element derived 2)
Species: Homo sapiens
Database: ChEA3 tissue library, skin
Content: genes co-expressed with the factor in samples of this tissue

Co-expressed genes (300):
AC008173.1, KRT8P6, RP11-2P2.1, RP11-1113L8.7, RP11-751L19.1, SMARCE1P7, RP11-647O20.1, LINC00328-2P, RP11-78E6.1, LSM3P2, KRT8P33, RP11-678G14.5, H2AC15, RP11-91K8.2, NEURL2, KRT8P10, RP11-431K24.2, KRTAP15-1, ETF1P3, CYP2A13, IL6STP1, ANKRD33, CTD-3162L10.5, PXT1, TNRC18P3,
MYO1H, RP11-700P18.1, H2BP1, TMED7-TICAM2, CTD-2561J22.1, RP11-118N24.2, CHCHD2P5, EIF4A2P4, SPANXD, CH17-223I5.7, IFNA5, AC112497.1, RP5-966M1.5, SMIM9, ZBTB45P1, ZSCAN23, VDAC1P11, AC007041.2, CTD-2353N24.1, KRT8P30, RP11-274B21.5, KRT8P23, CBX8, FAM81A, KCNE5,
RBKS, RP3-522D1.2, GTF2E2, RP11-332E4.1, AURKAP1, CTD-2024I7.1, CTF2P, DCAF13P2, MYL6P4, ZNF702P, RP11-529A4.4, KCNQ5, ITGB1, PTTG1P1, RP11-293K19.1, TNRC18P2, MLLT10P1, RP11-717K11.2, FOXD2, BNIP3P1, MYL12BP1, RPL9P30, RPL31P15, RTL1, MBOAT4,
EARS2, RPL7P9, ADAM9, GPR62, SMG8, ADAM21, HMGB3P26, ATP13A3, CLP1, YARS1, BFAR, ZNF324B, RHOT1P1, TIGD3, ANKRD26P4, RP11-365D23.4, ALCAM, DNM1L, RP11-956A19.1, ZNF887P, MSANTD3, GDE1, P2RX6P, AC009237.11, RNGTT,
RP11-295H24.3, TMEM38B, MTHFD1L, RP13-210D15.4, CCDC174, C9orf43, AC069368.3, AC002553.4, TAF13, CTD-3107M8.2, RP11-432B6.1, SPTLC1, BCRP7, LYAR, RP11-162G10.1, UHMK1, RRAS2, ANTXRL, IFT57, C19orf73, AL513412.1, PIP5K1A, UAP1, STEAP1B, NRDC,
RP11-570P14.1, WDR35, AC016724.6, USP10, NDUFS5P1, TXNRD1, ZNF792, CLIC4, RPL24P4, RP11-690D19.4, IPO5, SSR3, RP11-325E14.5, ACSL4, RP11-144C9.1, AK4P2, RP11-61N20.3, RP11-564D11.3, RP11-686D22.3, CRK, OPRK1, NCR3LG1, EIF4A1P13, SPECC1L, LINC02693,
ETF1, ACOX3, FAM220A, PDIA3P1, ARL13B, RP11-104G3.7, RPSAP41, PDCL3P1, BCRP5, TXNDC12, IPO7, LMAN1, BZW1, RP11-5G18.2, TOP1, RP11-673D15.9, FCF1P2, UTP25, RP13-33H18.1, RP11-529H22.1, SCRN1, XPOT, ZNF784, SCAND3, HIGD1AP4,
SRPX2, CTNNAL1, HSPA13, C8orf76, TARS1, ZNF607, USP9YP10, CCT2, PRMT5, GOPC, ZNF354C, CHD5, PAPPA2, MTND4P11, ASCC3, NDUFB1P2, CAPN2, ENTPD7, DDX21, PIERCE1, LRRC59, ZNF281, NOM1, ARPC3P1, OCRL,
DCBLD2, DHX29, ASNSD1, DYNC1I2, FAM50B, AC092933.3, RPSAP12, ADAMTS6, RP11-609L23.2, ARB2BP, ZSCAN4, ADIPOR1P2, NEU3, ABCE1, RP11-578F21.2, RP11-168A11.4, FBXO34, RCC1, NOL11, CTD-2550O8.5, RPL30P13, TPM4, SMURF2, ABRA, OLFM5P,
PTGES3, DCLRE1B, RP11-402P6.3, RP11-402P6.4, AC018638.1, AC007969.4, IARS1, BMAL2, ALKBH6, FGF2, TMX2P1, AC004985.12, OXSR1, DNAJB11, RP13-1032I1.10, RP11-278L15.3, CCT4, ANLN, GNPNAT1, CAP1, HSPA9, SEMA4G, ZXDA, MYO1B, SMIM10L1,
RBBP4P2, HSP90B1, RNF215, MASTL, BZW1P2, AK4P1, RP11-640N20.5, ZC3H15, STK39, TNPO3, PTPN11, INTS13, AHSA1, PPP2CB, CCT8, MARS1, XRN2, ACYP2, EPRS1, PSMD2, SH2D4A, SLC25A24, ACTR2, MET, AC108448.2,
FSIP1, RP1-152L7.9, RP11-829H16.1, RPL12P29, SNHG33, RP11-288D15.1, METAP1D, GARS1, KLHDC10, RAB3B, EIF2S2, QRSL1, YWHAEP1, PROB1, ATAD2, LMO1, KPNB1, RPS2P39, PSMD14, BTF3P12, POPDC3, COMMD5, PFN2, TAS2R1, MTFR1L
